microRNA set: GO0006102 isocitrate metabolic process
Species: Homo sapiens
Database: miEAA, miRWalk GO mature

microRNAs (11):
- hsa-miR-103a-2-5p
- hsa-miR-1226-3p
- hsa-miR-1260b
- hsa-miR-16-5p
- hsa-miR-183-5p
- hsa-miR-26b-5p
- hsa-miR-30a-5p
- hsa-miR-320a-3p
- hsa-miR-335-5p
- hsa-miR-342-3p
- hsa-miR-615-3p
